Phenotype: elongated cell
Species: Schizosaccharomyces pombe
Database: PomBase single-locus phenotype annotations
Description: A cell morphology phenotype in which cells are longer than normal, and the length:diameter ratio is greater than normal.
Identifier: FYPO:0000017
Synonyms: cell morphology, elongated cell; long cell
Parent terms: is a increased cell length; is a increased cell size
Child terms with annotated genes: elongated cell during nitrogen starvation (85); elongated vegetative cell (888); elongated cell during stationary phase (5); elongated cell during glucose starvation (1)
Further genes annotated only to more specific terms: 945

Genes whose perturbation gives this phenotype (6):
- mip1 (WD repeat-containing protein): mip1-310 (unknown, Not assayed or wild type, microscopy) PMID:19417002
- cdr2 (serine/threonine protein kinase Cdr2): cdr2-(1-590)(deltaKA1) (partial_amino_acid_deletion, Overexpression, microscopy) PMID:36574843; cdr2-1-330(deltaC-KA1) (partial_amino_acid_deletion, Overexpression, microscopy) PMID:36574843
- tor1 (TORC2 serine/threonine protein kinase Tor1): tor1delta (deletion, microscopy) PMID:19417002
- ceo5 (TTC27 family TPR repeat-containing protein): ceo5+ (wild_type, Knockdown, microscopy) PMID:37162093
- gad8 (serine/threonine protein kinase (AGC family) Gad8): gad8delta (deletion, microscopy) PMID:19417002
- asi1 (protein asi1): asi1+ (wild_type, Knockdown, microscopy) PMID:37162093
